PMC2782488 F1
Homo sapiens, Enrichr library PFOCR Pathways 2023

Study: PMC2782488
Set type: genes read from a pathway figure of a published paper
Resource: https://pfocr.wikipathways.org/

Genes (9):
- FOXP3 (forkhead box P3)
- IL21R (interleukin 21 receptor)
- IL6R (interleukin 6 receptor)
- IL7R (interleukin 7 receptor)
- RORA (RAR related orphan receptor A)
- RORC (RAR related orphan receptor C)
- SOCS1 (suppressor of cytokine signaling 1)
- SOCS3 (suppressor of cytokine signaling 3)
- STAT3 (signal transducer and activator of transcription 3)
